Organism: Mus musculus
Source: miEAA, miRTarBase mature

microRNAs (1):
- mmu-miR-26a-5p

microRNA set: Glb1
